# mitochondrial coenzyme A transmembrane transport

Organism: Schizosaccharomyces pombe
Source: Gene Ontology annotations
Aspect: biological process
Evidence codes: IBA biological aspect of ancestor

The process in which coenzyme A is transported across a mitochondrial membrane, into or out of the mitochondrion.

Genes annotated directly (1):
- leu5 (coenzyme A transporter): involved in, IBA

Identifier: GO:1990559
Parent terms: is a coenzyme A transmembrane transport
